# inflammation; myocardial infarction

Organism: Homo sapiens
Source: Harmonizome dataset GAD Gene-Disease Associations
Set type: disease
Association: gene-disease associations curated from genetic association studies
Measurement: genetic association by data aggregation from genome-wide association and other genetic association studies

disease cluster belonging to disease group immune (Genetic Association Database)

Genes (14):
APOE CCR5 CRP IL1A IL1B IL1RN IL6 ITGB1 LTA MEFV SELP TGFB1 TNF TNFRSF1B
